Organism: Homo sapiens
Source: Harmonizome dataset COSMIC Cell Line Gene Mutation Profiles
Set type: cell line
Association: gene-cell line associations by mutation of gene in cell line
Measurement: gene mutation by data aggregation

Genes (770):
AADAT, ABCA13, ABCA4, ABCA6, ABCA7, ABCA8, ABCA9, ABCF1, ABCG2, ACD, ACSF2, ADAM19, ADAMTS10, ADAMTS18, ADAMTSL2, ADAMTSL3, ADAMTSL4, ADD1, ADGB, ADGRA1, ADGRD1, ADGRD2, ADGRG4, ADGRL1, ADGRL3,
AFAP1, AFAP1L2, AFDN, AFF4, AIFM1, AK9, AKAP1, AKAP12, AKAP13, AKAP8, AKAP9, ALG10B, ALOX12B, ALPG, ALPP, AMD1, AMER1, AMOTL2, ANKRD18B, ANKRD36, ANKRD36C, ANLN, ANO2, ANO5, AP1M1,
APCDD1L, APOH, AREL1, ARFGEF1, ARHGAP1, ARHGAP11A, ARHGAP40, ARHGAP6, ARHGEF2, ARID4B, ART4, ASAP1, ASIC3, ASPDH, ASPH, ASPM, ASTN1, ATAD1, ATG2B, ATG4C, ATL1, ATOH8, ATP10B, ATP11C, ATP1A1,
ATP2B4, ATP4A, ATP6V0D2, ATXN3, AUTS2, AXDND1, BAIAP2L1, BCL6, BCL7C, BCORL1, BICD1, BIRC6, BLTP1, BMI1, BRD4, BSCL2, BTK, BTNL8, CACNA2D3, CALD1, CAMK2D, CAND2, CAPN15, CAPRIN1, CASP2,
CATSPERT, CAVIN4, CBLB, CCDC158, CCDC30, CCDC93, CCN1, CCND1, CD163, CD1A, CD58, CD93, CDC5L, CDH1, CDH17, CDH2, CECR2, CELSR3, CFAP251, CFAP57, CFH, CFHR3, CHD3, CHRM2, CHRND,
CHTF18, CLDN19, CLMN, CNDP1, CNST, CNTN2, CNTN3, CNTN6, CNTNAP3, COG6, COL11A1, COL12A1, COL17A1, COL19A1, COL22A1, COL4A2, COL5A3, COL6A2, COL9A1, CPEB4, CPNE8, CPOX, CREB3, CRHR2, CRYZL1,
CSMD3, CSPG5, CTNND1, CTPS2, CUL9, CUX1, CWC27, CXXC1, CYS1, DCAF12L1, DCHS2, DCLK1, DDI1, DENND1B, DGKI, DHX16, DIAPH3, DMC1, DMD, DNAAF5, DNAH1, DNAH14, DNAH2, DNAH5, DNAJC28,
DOCK1, DOCK10, DPYSL2, DRC10, DRC11, DSCAML1, DST, DTYMK, DYSF, DZIP1, ECE1, ECI2, ECPAS, EFCAB11, EGF, EGFL8, EGFLAM, EHBP1, EHMT2, EIF2AK1, ELMO2, ELMOD1, EN1, ENO3, ENTREP3,
EPB42, EPHA2, ERBB4, ERF, EVC2, EVPL, EVPLL, EXOC6B, EXOC7, EXOSC10, EXTL1, F5, FAM135A, FAM182B, FAM43B, FAM90A1, FARP1, FASN, FAT1, FBXL19, FBXO43, FBXW10, FCRL3, FERMT1, FGD4,
FGFR3, FHIP2A, FIGNL1, FLG, FLG2, FLI1, FMN2, FNIP2, FREM2, FRMD4B, FTH1P19, FYB1, G6PC1, GAA, GABBR1, GARS1, GBP1, GBP2, GGA1, GLMN, GNPDA2, GPATCH1, GPRIN2, GRB10, GRIN3A,
GRIN3B, GRM3, GSTM1, GXYLT2, GZMK, H1-2, H3-7, HACD1, HAUS8, HCFC2, HCLS1, HDAC5, HDX, HEATR5B, HELQ, HERC1, HEXA, HGSNAT, HIRA, HIVEP2, HIVEP3, HLA-G, HLX, HMCN1, HNRNPA2B1,
HPS5, HYAL4, IDNK, IFNL3, IGSF1, IL18RAP, INCA1, INSRR, IPO4, IREB2, ISY1, ITGA2, ITIH3, ITIH5, ITSN1, JADE3, JMJD7-PLA2G4B, JMJD8, JMY, KALRN, KANK1, KANK2, KBTBD12, KCNA7, KCNJ12,
KCNMA1, KCNU1, KCNV1, KDM8, KIAA0319, KIAA2013, KIF14, KIF26B, KIF9, KLC3, KLF5, KLK3, KLRC3, KLRF1, KPNA7, KPRP, KRT23, KRT28, KRT40, KRTAP1-3, KTI12, LAMA1, LAMA3, LAMB1, LAMB4,
LAMC3, LCA5, LCMT2, LDLR, LEMD1, LIN9, LMO7, LRGUK, LRIG2, LRP1, LRRC10, LRRC27, LRRC37B, LRRC8C, MAB21L2, MAML1, MAP2K1, MAP3K15, MAPK8IP1, MAPKBP1, MARCHF10, MARCHF5, MARF1, MARK2, MAST4,
MASTL, MAT1A, MDC1, MECOM, MED1, MED12L, MED23, MED25, METTL17, MINDY3, MOCS3, MPRIP, MR1, MRPS22, MRPS26, MS4A2, MTCL1, MTHFD2, MTRF1, MUC12, MUC16, MUC3A, MUC3B, MUC4, MXRA5,
MYBPC2, MYCBP2, MYH11, MYH13, MYH15, MYH6, MYH7, MYOM3, MYT1, MYT1L, NAA15, NAGLU, NBEAL1, NCAM2, NCOR1, NCOR2, NDC1, NEK7, NELFCD, NID1, NLRP13, NOC2L, NOTCH3, NOVA1, NOX1,
NR3C1, NRCAM, NRDC, NSUN6, NTRK1, NUAK2, NUDT17, NUMA1, NUP210, NUP210L, NUP43, NUP88, OBSCN, ODF2, OMA1, OR10H2, OR13H1, OR14I1, OR1A2, OR2G6, OR52I1, OR52I2, OR52N1, OR5F1, OR5K2,
OR5K3, OR5M3, OR8B8, OR9I1, OTOG, OTOP2, PADI4, PAK4, PAK5, PALD1, PAPPA, PAQR7, PARP14, PBXIP1, PCDH11X, PCDHA13, PCDHB5, PCDHGA11, PCDHGA4, PCDHGA5, PCLO, PCSK5, PDE11A, PDE1C, PDE4DIP,
PDE8A, PDP1, PDZD2, PEG3, PFDN4, PFKFB3, PGK1, PGM5, PHLPP1, PHOSPHO2, PHRF1, PIK3CA, PIK3CG, PIK3R4, PILRA, PINK1, PJVK, PKD1L1, PLA1A, PLA2G4A, PLAAT3, PLEKHG5, PMPCA, PMPCB, PNKD,
PNMA3, POLR1C, POLR3G, POTEF, POU3F4, PPEF1, PPFIBP1, PPFIBP2, PPL, PPP2R2D, PRDM15, PRDM5, PRICKLE1, PRIMPOL, PRKAR1A, PRKG1, PROX1, PROX2, PRPF40A, PRRC2C, PRRG3, PRTFDC1, PSME4, PTBP2, PTCD3,
PTEN, PTGER4, PTGS2, PTPN13, PTPRC, PUM1, PUM2, PUM3, PVR, PYGL, PZP, RAB11FIP3, RAB7A, RABEP2, RABEPK, RACK1, RAD50, RAF1, RAI1, RALGAPA1, RALGDS, RANBP17, RBM15, RBMX2, RC3H2,
RDH10, RETN, REV1, RFWD3, RGL1, RHOA, RHPN2, RIMS4, RLF, RMDN3, RNF113A, RNF17, RNF4, RNF43, RNPEP, RNPEPL1, ROBO2, ROBO3, ROR1, ROR2, RPS25, RPS6KA3, RPS6KA5, RRM2, RRN3,
RRP12, RTN4RL2, RYR2, SACK1G, SALL3, SAMSN1, SART3, SASH1, SCARA3, SCIN, SCN11A, SCYL3, SDK1, SECISBP2L, SELE, SEMA3B, SEMA3F, SEMA4B, SEMA4C, SEMA6B, SEMA6C, SEPTIN14, SERPINA7, SERPINF2, SERTAD1,
SFI1, SGO2, SH2D3C, SH3TC1, SIAH2, SIN3A, SLC11A2, SLC13A3, SLC14A2, SLC1A4, SLC22A6, SLC24A5, SLC25A34, SLC26A4, SLC32A1, SLC5A4, SLC67A1, SLC6A12, SLC6A15, SLC6A7, SLC9A3, SMARCA2, SMARCA4, SMARCC1, SMUG1,
SNAP25, SNRNP48, SNTG1, SOD1, SOX5, SOX9, SPARC, SPATS2, SPECC1, SPON1, SQLE, SREBF2, SRRM2, SRRM3, SRSF6, SRSF7, SSH1, STON1, STON1-GTF2A1L, STRADA, STT3A, STUB1, SULT1A2, SULT2B1, SUMF2,
SVEP1, SVIL, SYNE1, SYNRG, SYT11, SZT2, TACC2, TAF13, TAF2, TAF3, TBC1D30, TCF3, TCHHL1, TDRD6, TDRKH, TEKT4, TENM1, TET1, TET3, TEX264, THBS4, THOP1, TIPARP, TIPE2, TLCD1,
TMCC2, TMCO2, TMEFF1, TMEM131, TMEM132A, TMEM161B, TMEM219, TMPPE, TMUB2, TNC, TNR, TOP1MT, TOP2A, TOR1AIP1, TP53, TPR, TRAF3IP3, TRAP1, TRIM22, TRIM24, TRIM42, TRIM6, TRIM6-TRIM34, TRIM69, TRIP12,
TRMT11, TRMT1L, TRMT2B, TRMT61B, TRPM8, TSC22D4, TSEN2, TSGA13, TSHR, TSHZ3, TSPYL4, TTC1, TTF1, TTLL6, TTN, TUBGCP4, TULP1, TULP4, UBAP2L, UBC, UBE2Q1, UBE3A, UBFD1, UBQLN1, UBR1,
UFC1, UGCG, UGT2B10, UNC13A, UNC13B, UPF1, USH2A, USHBP1, USP11, USP24, USP28, USP32, USP53, USP9X, USPL1, VASH1, VGF, VGLL4, VWA1, VWF, WDFY3, WDR64, WDR90, WNK1, WNT2,
WNT2B, WSB2, WSCD2, WT1, WWC2, XIRP2, XK, XYLT1, ZBTB33, ZC3H12C, ZCRB1, ZFHX3, ZIM2, ZNF106, ZNF12, ZNF213, ZNF217, ZNF318, ZNF335, ZNF346, ZNF385D, ZNF398, ZNF415, ZNF43, ZNF443,
ZNF484, ZNF490, ZNF518B, ZNF521, ZNF541, ZNF557, ZNF568, ZNF576, ZNF618, ZNF622, ZNF627, ZNF628, ZNF658, ZNF709, ZNF804A, ZNF860, ZNF862, ZNRF4, ZPR1, ZSCAN5A

Gene list: CAL-148
disease: adenocarcinoma, breast (Cell Line Ontology, CLO_0002181)
